GO term: cyclic nucleotide biosynthetic process
Species: Danio rerio
Database: Gene Ontology annotations
Description: The chemical reactions and pathways resulting in the formation of a cyclic nucleotide, a nucleotide in which the phosphate group is in diester linkage to two positions on the sugar residue.
Identifier: GO:0009190
Synonyms: cyclic nucleotide anabolism; cyclic nucleotide biosynthesis; cyclic nucleotide formation; cyclic nucleotide synthesis
Parent terms: is a nucleotide biosynthetic process; is a cyclic nucleotide metabolic process
Child terms with annotated genes: cAMP biosynthetic process (13); cGMP biosynthetic process (16)
Aspect: biological process
Evidence codes: IEA electronic annotation

Genes annotated directly: involved in, IEA (26):
npr1b si:dkey-206f10.1 gucy1a2 gc2 gucy2g adcy2b adcy9a adcy3b si:dkey-37g12.1 adcy3a adcy2a npr1a adcy6b gucy1b2 gucy2f npr2 gucy2ca gucy2d adcy5 gucy2cb adcy6a adcy7 adcy1b si:ch211-132f19.7 si:cabz01112025.1
adcy9b

Further genes annotated to more specific terms (4):
- ccdc18 (coiled-coil domain containing 18)
- nppa (natriuretic peptide A)
- nppb (natriuretic peptide B)
- nppc (natriuretic peptide C)
